# rno04530 Tight junction

Organism: Rattus norvegicus
Source: miEAA, miRWalk Pathways mature

microRNAs (3):
- rno-miR-132-3p
- rno-miR-21-5p
- rno-miR-494-3p
